Set: Convulsive Seizures (MP:0000947)
Species: Mus musculus
Database: Enrichr library KOMP2 Mouse Phenotypes 2022
Set type: genes associated with a phenotype
Resource: https://www.mousephenotype.org/

Genes (10):
Adora2b, Cyb5d1, Dnmt3a, Loxl1, Mag, Myo3b, Nrcam, Rnf10, Tppp, Zfp14
